Organism: Mus musculus
Source: miEAA, miRTarBase mature

microRNAs (2):
mmu-miR-582-5p, mmu-miR-504-5p

microRNA set: Champ1
